# voltage-gated sodium channel activity involved in SA node cell action potential

Organism: Bos taurus
Source: Gene Ontology annotations
Aspect: molecular function
Evidence codes: IEA electronic annotation

Enables the transmembrane transfer of a sodium ion by a voltage-gated channel through the plasma membrane of an SA node cardiac muscle cell contributing to the depolarization phase of an action potential. A voltage-gated channel is a channel whose open state is dependent on the voltage across the membrane in which it is embedded.

Genes annotated directly (1):
- SCN5A (sodium voltage-gated channel alpha subunit 5): enables, IEA

Identifier: GO:0086063
Synonyms: voltage-gated sodium channel activity involved in SA node cardiac muscle cell action potential; voltage-gated sodium channel activity involved in SAN cardiac muscle cell action potential; voltage-gated sodium channel activity involved in sinoatrial node cardiac muscle cell action potential
Parent terms: is a voltage-gated sodium channel activity involved in cardiac muscle cell action potential
